Organism: Danio rerio
Source: ZFIN single-gene phenotypes, by affected structure or process
Aspect: zebrafish anatomy

Genes whose perturbation gives this phenotype (3):
- hoxb1b (homeobox B1b): (decreased distribution) hoxb1b<ua1006/ua1006> ZDB-PUB-180303-2; (decreased amount) hoxb1b<ua1006/ua1006> ZDB-PUB-180303-2; (spatial pattern) hoxb1b<ua1006/ua1006> ZDB-PUB-180303-2; 3 more
- spry4 (sprouty homolog 4 (Drosophila)): (decreased amount) zf1078Tg + MO3-spry4 ZDB-PUB-141218-7; (increased amount) zf1077Tg + MO3-spry4 ZDB-PUB-141218-7
- sinup (siaz-interacting nuclear protein): (absent) WT + MO1-sinup ZDB-PUB-050603-9

Phenotype: presumptive rhombomere 4
Embryonic structure, part of the neural keel, that gives rise to rhombomere 4.
Identifier: ZFA:0001212
Parent terms: is a anatomical entity; is a embryonic structure; part of hindbrain neural keel
